# Ovarian clear cell carcinoma

Organism: Homo sapiens
Source: DisGeNET, all sources
Class: Neoplastic Process

Score 0.3 or more (3):
ARID1A PPP2R1A STK3

Score 0.1 to 0.3 (1):
PIK3CA

Score below 0.1, mostly text-mined (99):
- HNF1B (HNF1 homeobox B)
- PIK3CB (phosphatidylinositol-4,5-bisphosphate 3-kinase catalytic subunit beta)
- PIK3CD (phosphatidylinositol-4,5-bisphosphate 3-kinase catalytic subunit delta)
- PIK3CG (phosphatidylinositol-4,5-bisphosphate 3-kinase catalytic subunit gamma)
- TP53 (tumor protein p53)
- KRAS (KRas proto-oncogene, GTPase)
- ZNF217 (zinc finger protein 217)
- AKT1 (AKT serine/threonine kinase 1)
- HIF1A (hypoxia inducible factor 1 subunit alpha)
- BRAF (B-Raf proto-oncogene, serine/threonine kinase)
- ERBB2 (erb-b2 receptor tyrosine kinase 2)
- EZH2 (enhancer of zeste 2 polycomb repressive complex 2 subunit)
- PTEN (phosphatase and tensin homolog)
- PTK2B (protein tyrosine kinase 2 beta)
- GPC3 (glypican 3)
- SMARCA1 (SNF2 related chromatin remodeling ATPase 1)
- TERT (telomerase reverse transcriptase)
- NAPSA (napsin A aspartic peptidase)
- MUC16 (mucin 16, cell surface associated)
- MIR21 (microRNA 21)
- ACTB (actin beta)
- PARP1 (poly(ADP-ribose) polymerase 1)
- AFP (alpha fetoprotein)
- ALDH1A1 (aldehyde dehydrogenase 1 family member A1)
- ANXA4 (annexin A4)
- BCL2 (BCL2 apoptosis regulator)
- CCNE1 (cyclin E1)
- CD40 (CD40 molecule)
- CD44 (CD44 molecule (IN blood group))
- CD47 (CD47 molecule)
- CEACAM5 (CEA cell adhesion molecule 5)
- CHEK1 (checkpoint kinase 1)
- COL11A2 (collagen type XI alpha 2 chain)
- VCAN (versican)
- CSTB (cystatin B)
- CTNNB1 (catenin beta 1)
- CYLD (CYLD lysine 63 deubiquitinase)
- EGF (epidermal growth factor)
- EGFR (epidermal growth factor receptor)
- ELAVL2 (ELAV like RNA binding protein 2)
- ESR2 (estrogen receptor 2)
- F2RL1 (F2R like trypsin receptor 1)
- F3 (coagulation factor III, tissue factor)
- SFN (stratifin)
- GRN (granulin precursor)
- GSK3B (glycogen synthase kinase 3 beta)
- IGF1 (insulin like growth factor 1)
- IL6 (interleukin 6)
- MCM2 (minichromosome maintenance complex component 2)
- MDM2 (MDM2 proto-oncogene)
- MET (MET proto-oncogene, receptor tyrosine kinase)
- MLH1 (mutL homolog 1)
- MRC1 (mannose receptor C-type 1)
- MSH2 (mutS homolog 2)
- NFKB1 (nuclear factor kappa B subunit 1)
- SERPINE1 (serpin family E member 1)
- PGR (progesterone receptor)
- PLK1 (polo like kinase 1)
- PTPA (protein phosphatase 2 phosphatase activator)
- MAPK3 (mitogen-activated protein kinase 3)
- MAP2K1 (mitogen-activated protein kinase kinase 1)
- MAP2K7 (mitogen-activated protein kinase kinase 7)
- PTH (parathyroid hormone)
- PTGS2 (prostaglandin-endoperoxide synthase 2)
- PTHLH (parathyroid hormone like hormone)
- SP1 (Sp1 transcription factor)
- SPP1 (secreted phosphoprotein 1)
- STAT3 (signal transducer and activator of transcription 3)
- AURKA (aurora kinase A)
- VIM (vimentin)
- NSD2 (nuclear receptor binding SET domain protein 2)
- WT1 (WT1 transcription factor)
- SLC7A5 (solute carrier family 7 member 5)
- PPM1D (protein phosphatase, Mg2+/Mn2+ dependent 1D)
- PEA15 (proliferation and apoptosis adaptor protein 15)
- ARHGEF7 (Rho guanine nucleotide exchange factor 7)
- DCLK1 (doublecortin like kinase 1)
- SRA1 (steroid receptor RNA activator 1)
- HDAC6 (histone deacetylase 6)
- BTG3 (BTG anti-proliferation factor 3)
- SMUG1 (single-strand-selective monofunctional uracil-DNA glycosylase 1)
- LAT (linker for activation of T cells)
- SETD2 (SET domain containing 2, histone lysine methyltransferase)
- CD274 (CD274 molecule)
- ASCC1 (activating signal cointegrator 1 complex subunit 1)
- RSF1 (remodeling and spacing factor 1)
- UGT1A1 (UDP glucuronosyltransferase family 1 member A1)
- ARID1B (AT-rich interaction domain 1B)
- USP28 (ubiquitin specific peptidase 28)
- CLSPN (claspin)
- CDCP1 (CUB domain containing protein 1)
- MIR132 (microRNA 132)
- MIR424 (microRNA 424)
- SNHG6 (small nucleolar RNA host gene 6)
- APELA (apelin receptor early endogenous ligand)
- EMSLR (E2F1 mRNA stabilizing lncRNA)
- LOC110806263
- BTG3-AS1 (BTG3 antisense RNA 1)
- H3P40 (H3 histone pseudogene 40)

UMLS: C3544205
